Organism: Xenopus tropicalis
Source: Gene Ontology annotations
Aspect: biological process
Evidence codes: IBA biological aspect of ancestor; IEA electronic annotation

Genes annotated directly (1):
- kcnj1 (potassium inwardly rectifying channel subfamily J member 1): acts upstream of or within, IEA | involved in, IBA

Genes annotated directly: involved in, IBA (28):
- kcnj13 (potassium inwardly rectifying channel subfamily J member 13)
- atp1b1 (ATPase Na+/K+ transporting subunit beta 1)
- LOC116410223
- kcnj8 (potassium inwardly rectifying channel subfamily J member 8)
- kcnj15 (potassium inwardly rectifying channel subfamily J member 15)
- kcnj5 (potassium inwardly rectifying channel subfamily J member 5)
- kcnj22 (potassium inwardly rectifying channel subfamily J member 22 (provisonal))
- LOC100489771
- LOC100495085 (G protein-activated inward rectifier potassium channel 3)
- atp1a3 (ATPase, Na+/K+ transporting, alpha 3 polypeptide)
- kcnj4 (potassium inwardly rectifying channel subfamily J member 4)
- kcnj6 (potassium inwardly rectifying channel subfamily J member 6)
- kcnj3 (potassium inwardly rectifying channel subfamily J member 3)
- kcnj2 (potassium inwardly rectifying channel subfamily J member 2)
- atp1b2 (ATPase, Na+/K+ transporting, beta 2 polypeptide)
- atp12al (ATPase, H+/k+ transporting, nongastric, alpha polypeptide like)
- kcnj12 (potassium inwardly rectifying channel subfamily J member 12)
- LOC100492899
- atp1b3 (ATPase Na+/K+ transporting subunit beta 3)
- atp4a (ATPase H+/K+ transporting subunit alpha)
- atp1a2 (ATPase, Na+/K+ transporting, alpha 2 polypeptide)
- atp4b (ATPase H+/K+ transporting subunit beta)
- kcnj14 (potassium inwardly rectifying channel subfamily J member 14)
- kcnj11 (potassium inwardly rectifying channel subfamily J member 11)
- atp1a1 (ATPase Na+/K+ transporting subunit alpha 1)
- kcnk9 (potassium channel, two pore domain subfamily K, member 9)
- kcnj10 (potassium inwardly rectifying channel subfamily J member 10)
- kcnj16 (potassium inwardly rectifying channel subfamily J member 16)

GO term: potassium ion import across plasma membrane
The directed movement of potassium ions from outside of a cell, across the plasma membrane and into the cytosol.
Identifier: GO:1990573
Parent terms: is a potassium ion transmembrane transport; is a inorganic cation import across plasma membrane
